microRNA set: Granulocyte Precursor Cells
Species: Homo sapiens
Database: miEAA, miRWalk Organs mature

microRNAs (1):
hsa-miR-223-3p
